Organism: Candida tropicalis MYA-3404
Source: Gene Ontology annotations
Aspect: molecular function
Evidence codes: IEA electronic annotation

Genes annotated directly: enables, IEA (4):
PRS1, PRS5, CTRG_05248, CTRG_00218

GO term: ribose phosphate diphosphokinase activity
Catalysis of the reaction: D-ribose 5-phosphate + ATP = 5-phospho-alpha-D-ribose 1-diphosphate + AMP + 2 H+.
Identifier: GO:0004749
Synonyms: ribose-phosphate pyrophosphokinase activity
Parent terms: is a diphosphotransferase activity
